Organism: Xenopus tropicalis
Source: Gene Ontology annotations
Aspect: biological process
Evidence codes: IBA biological aspect of ancestor; IEA electronic annotation

Genes annotated directly (2):
- isl1 (ISL LIM homeobox 1): acts upstream of or within, IEA
- isl2 (ISL LIM homeobox 2): acts upstream of or within, IEA | involved in, IBA

Further genes annotated to more specific terms (5):
LOC100486032, ventx2.2, ventx2, lmo4, mnx1

GO term: neuron fate specification
The process in which a cell becomes capable of differentiating autonomously into a neuron in an environment that is neutral with respect to the developmental pathway. Upon specification, the cell fate can be reversed.
Identifier: GO:0048665
Parent terms: is a cell fate specification; part of neuron fate commitment
Child terms with annotated genes: spinal cord motor neuron cell fate specification (5)
